Organism: Mus musculus
Source: miEAA, miRTarBase mature

microRNAs (10):
mmu-miR-6393 mmu-miR-466f-3p mmu-miR-467f mmu-miR-377-3p mmu-miR-672-3p mmu-miR-702-3p mmu-miR-362-3p mmu-miR-669c-3p mmu-miR-466q mmu-miR-329-3p

microRNA set: Cavin3
